tRNA queuosine(34) biosynthetic process from salvaged queuine
Sus scrofa, Gene Ontology annotations

The chemical reactions and pathways resulting in the formation of tRNA queuosine(34) by salvaging available queuine.

Identifier: GO:0160255
Parent terms: is a tRNA queuosine(34) biosynthetic process
Aspect: biological process
Evidence codes: IEA electronic annotation

Genes annotated directly (1):
- SLC35F2 (solute carrier family 35 member F2): involved in, IEA
